Amyloidosis primary cutaneous
Homo sapiens, Enrichr library Rare Diseases AutoRIF Gene Lists

Set type: genes associated with a disease
Resource: https://amp.pharm.mssm.edu/geneshot/

Genes (56):
OSM SCT SRI POLE ACD LPA OSMR HLA-B CD5 MAG ITCH CD79A HLA-A LAT MAL COL7A1 APCS REN IL31 TPM3 CD7 CCL2 NGF FAS S100A8
MEN1 PMEL S100A7 CD38 KRT14 CD19 MALT1 NPL C3 CD4 MAK IL13 STAR CHIA UNG APOE KRT5 SFN IL31RA RAN GPNMB VWF PCNA POR RET
DSP LGALS7 AGA MUM1 STAT3 GAN
